Gene set: protein deglutamylation
Species: Homo sapiens
Database: Harmonizome dataset GO Biological Process Annotations 2023
Description: The removal of a glutamate residue from a protein. Glutamate residues in proteins can be gene-encoded, or added as side chains during the protein modification process of polyglutamylation. (Gene Ontology, GO_0035608)
Link: http://amigo.geneontology.org/amigo/term/GO_0035608
Set type: biological process
Association: gene-biological process associations from curated gene annotations
Measurement: association by literature curation

Genes (7):
FOLH1, AGBL5, AGTPBP1, AGBL1, FOLH1B, AGBL2, AGBL4
